brimonidine
Homo sapiens, DSigDB

Evidence: approved drug, PubChem bioassay activity

Targets (13):
- ADRA1A (adrenoceptor alpha 1A): Ki 1.8 uM; Ki 1.9 uM
- ADRA1B (adrenoceptor alpha 1B): Ki 1.8 uM; Ki 1.9 uM
- ADRA1D (adrenoceptor alpha 1D): IC50 1.72 uM; Ki 1.8 uM; Ki 1.9 uM
- ADRA2A (adrenoceptor alpha 2A): Ki 0.0027 uM; IC50 0.298 uM; EC50 11.4 uM
- ADRA2B (adrenoceptor alpha 2B): IC50 1.047 uM; EC50 11.4 uM
- ADRA2C (adrenoceptor alpha 2C): Ki 0.044 uM; EC50 11.4 uM
- ALDH1A1 (aldehyde dehydrogenase 1 family member A1): Potency 15.8489 uM
- DLD (dihydrolipoamide dehydrogenase)
- HPGD (15-hydroxyprostaglandin dehydrogenase): Potency 22.3872 uM
- MCL1 (MCL1 apoptosis regulator, BCL2 family member)
- MPI (mannose phosphate isomerase)
- RGS4 (regulator of G protein signaling 4): Potency 18.8876 uM
- VDR (vitamin D receptor): Potency 44.6684 uM
